Transcription factor: Dmbx1 (diencephalon/mesencephalon homeobox 1)
Species: Mus musculus
Database: TFLink, small- and large-scale evidence

Targets (3):
- Crx (cone-rod homeobox)
- Otx1 (orthodenticle homeobox 1)
- Otx2 (orthodenticle homeobox 2)
